# positive regulation of plasma membrane repair (GO:1905686)

Organism: Homo sapiens
Source: miEAA, GO Annotations indirect mature

microRNAs (13):
hsa-miR-1-3p hsa-miR-100-5p hsa-miR-1303 hsa-miR-132-3p hsa-miR-133a-3p hsa-miR-155-5p hsa-miR-206 hsa-miR-218-5p hsa-miR-324-5p hsa-miR-335-5p hsa-miR-34a-5p hsa-miR-421 hsa-miR-769-3p
